Organism: Mus musculus
Source: miEAA, GO Annotations indirect mature

microRNAs (26):
mmu-let-7b-5p, mmu-miR-122-5p, mmu-miR-129-5p, mmu-miR-146a-5p, mmu-miR-2183, mmu-miR-21a-5p, mmu-miR-297a-5p, mmu-miR-297b-5p, mmu-miR-297c-5p, mmu-miR-301b-3p, mmu-miR-3108-5p, mmu-miR-324-3p, mmu-miR-340-5p, mmu-miR-3471, mmu-miR-451a, mmu-miR-466d-5p, mmu-miR-466i-5p, mmu-miR-466k, mmu-miR-466l-5p, mmu-miR-466n-3p, mmu-miR-471-3p, mmu-miR-488-3p, mmu-miR-694, mmu-miR-743a-3p, mmu-miR-743b-3p,
mmu-miR-7b-5p

microRNA set: P-body assembly (GO:0033962)
